Organism: Mus musculus
Source: Alliance of Genome Resources disease annotations
Evidence codes: IEA electronic annotation

Associated genes (1):
- Tnni3 (troponin I, cardiac 3): implicated via orthology, IEA based on TNNI3 (Hsa)

Disease: dilated cardiomyopathy 1FF
A dilated cardiomyopathy that has material basis in mutation in the TNNI3 gene on chromosome 19q13.42.
Identifier: DOID:0110459
Synonyms: CMD1FF
Parent terms: is a monogenic disease; is a dilated cardiomyopathy
